Organism: Gallus gallus
Source: Gene Ontology annotations
Aspect: molecular function
Evidence codes: IEA electronic annotation

Genes annotated directly (3):
- SLC43A2 (solute carrier family 43 member 2): enables, IEA
- SLC7A4 (solute carrier family 7 member 4): enables, IEA
- SLC7A5 (solute carrier family 7 member 5): enables, IEA

GO term: L-leucine transmembrane transporter activity
Enables the transfer of L-leucine from one side of a membrane to the other. L-leucine is 2-amino-4-methylpentanoic acid.
Identifier: GO:0015190
Parent terms: is a neutral L-amino acid transmembrane transporter activity; is a L-amino acid transmembrane transporter activity; is a branched-chain amino acid transmembrane transporter activity
